# negative regulation of antigen processing and presentation of peptide or polysaccharide antigen via MHC class II

Organism: Canis lupus familiaris
Source: Gene Ontology annotations
Aspect: biological process
Evidence codes: IEA electronic annotation

Any process that stops, prevents, or reduces the frequency, rate, or extent of antigen processing and presentation of antigen (peptide or polysaccharide) via MHC class II.

Genes annotated directly (1):
- THBS1 (thrombospondin 1): involved in, IEA

Further genes annotated to more specific terms (1):
- HLA-DOA

Identifier: GO:0002581
Synonyms: down regulation of antigen processing and presentation of peptide or polysaccharide antigen via MHC class II; down-regulation of antigen processing and presentation of peptide or polysaccharide antigen via MHC class II; downregulation of antigen processing and presentation of peptide or polysaccharide antigen via MHC class II; negative regulation of peptide or polysaccharide antigen processing and presentation via MHC class II
Parent terms: is a negative regulation of antigen processing and presentation; is a regulation of antigen processing and presentation of peptide or polysaccharide antigen via MHC class II
Regulates: negatively regulates antigen processing and presentation of peptide or polysaccharide antigen via MHC class II
Child terms with annotated genes: negative regulation of antigen processing and presentation of peptide antigen via MHC class II (1)
